Set: inductive cell migration (GO:0040039)
Species: Caenorhabditis elegans
Database: WormEnrichr library GO Biological Process 2018
Set type: genes annotated to a Gene Ontology biological process

Genes (16):
- atp-2 (ATP synthase subunit beta, mitochondrial)
- bir-1 (Chromosomal passenger complex protein bir-1)
- ccdc-55 (Nuclear speckle splicing regulatory protein 1 homolog)
- cle-1 (Collagen alpha-1(XVIII) chain;Endostatin domain-containing protein;Fibronectin type-III domain-containing protein)
- dgn-1 (Dystroglycan 1)
- git-1 (Arf-GAP domain-containing protein)
- max-2 (Serine/threonine-protein kinase max-2;non-specific serine/threonine protein kinase)
- mig-5 (Segment polarity protein dishevelled homolog mig-5)
- nuo-1 (NADH dehydrogenase)
- pak-1 (Serine/threonine-protein kinase pak-1)
- pix-1 (SH3 domain-containing protein)
- rnf-121 (E3 ubiquitin ligase rnf-121)
- rnf-5 (E3 ubiquitin ligase rnf-5;RING finger protein 5;RING-type E3 ubiquitin transferase)
- ten-1 (EGF-like domain-containing protein;Teneurin-1;Tox-GHH domain-containing protein)
- tin-9.2 (Mitochondrial import inner membrane translocase subunit Tim10B)
- unc-129 (BMP-like protein unc-129)
